# DNA synthesis involved in DNA repair

Organism: Rattus norvegicus
Source: Gene Ontology annotations
Aspect: biological process
Evidence codes: IBA biological aspect of ancestor; IEA electronic annotation; ISO sequence orthology; ISS sequence or structural similarity

Synthesis of DNA that proceeds from the broken 3' single-strand DNA end and uses the homologous intact duplex as the template.

Genes annotated directly (9):
- Hrob (homologous recombination factor with OB-fold): involved in, ISS; ISO
- Pola1 (DNA polymerase alpha 1, catalytic subunit): involved in, IBA; ISO
- Pold1 (DNA polymerase delta 1, catalytic subunit): involved in, ISS; ISO
- Pold4 (DNA polymerase delta 4, accessory subunit): involved in, IEA; IBA
- Rrm1 (ribonucleotide reductase catalytic subunit M1): involved in, ISO
- Rrm2 (ribonucleotide reductase regulatory subunit M2): involved in, ISS; ISO
- Sirt1 (sirtuin 1): involved in, ISO
- Wrn (WRN RecQ like helicase): involved in, ISO
- Wrnip1 (WRN helicase interacting protein 1): involved in, ISS; IBA; IEA; ISO

Genes annotated directly: involved in, IEA; ISO (4):
- Cdkn2d (cyclin dependent kinase inhibitor 2D)
- Pole (DNA polymerase epsilon, catalytic subunit)
- Polh (DNA polymerase eta)
- Rrm2b (ribonucleotide reductase regulatory TP53 inducible subunit M2B)

Further genes annotated to more specific terms (6):
- Pold3 (DNA polymerase delta 3, accessory subunit)
- Spata22 (spermatogenesis associated 22)
- Sycp1 (synaptonemal complex protein 1)
- Sycp3 (synaptonemal complex protein 3)
- Tex12 (testis expressed 12)
- Trex1 (three prime repair exonuclease 1)

Identifier: GO:0000731
Parent terms: is a DNA biosynthetic process; part of DNA repair
Child terms with annotated genes: meiotic DNA repair synthesis (4); DNA synthesis involved in UV-damage excision repair (2)
